Gene set: Mouse Motor Cortex-cluster-Sncg+ Npy2r+ GABAergic Neuron
Species: Mus musculus
Database: Enrichr library Azimuth 2023
Set type: marker genes of a cell type
Resource: https://azimuth.hubmapconsortium.org/

Genes (9):
- Adarb2 (adenosine deaminase, RNA-specific, B2)
- Megf10 (multiple EGF-like-domains 10)
- Kirrel3 (kirre like nephrin family adhesion molecule 3)
- Cadps2 (Ca2+-dependent activator protein for secretion 2)
- Col25a1 (collagen, type XXV, alpha 1)
- Grik4 (glutamate receptor, ionotropic, kainate 4)
- Npy2r (neuropeptide Y receptor Y2)
- Sncg (synuclein, gamma)
- Cnr1 (cannabinoid receptor 1)
